Organism: Homo sapiens
Source: Rat Genome Database disease ontology annotations
Evidence codes: EXP inferred from experiment; IAGP association of genotype and phenotype; ISS sequence or structural similarity

Genes annotated directly (3):
- ANO5 (anoctamin 5): EXP from CTD; IAGP from ClinVar; IAGP from OMIM; 24 more
- FKTN (fukutin): IAGP PMID:17044012
- TNNI3 (troponin I3, cardiac type): IAGP from ClinVar PMID:11735257

Disease: autosomal recessive limb-girdle muscular dystrophy type 2L
An autosomal recessive limb-girdle muscular dystrophy that has material basis in homozygous or compound heterozygous mutation in the ANO5 gene on chromosome 11p14.
Identifier: DOID:0110284
Synonyms: anoctaminopathy; LGMD2L; limb-girdle muscular dystrophy type 2L
Parent terms: is a autosomal recessive limb-girdle muscular dystrophy
